Organism: Homo sapiens
Source: Harmonizome dataset GeneSigDB Published Gene Signatures
Set type: PubMedID
Association: gene-PubMedID associations by PubMedID of publication reporting gene signature
Measurement: association by data aggregation

Genes (356):
ABCA3, ABCC4, ACSL3, ACSL5, ACTA2, ACTG2, ACTN1, ACVR1, ADAM8, ADAMTS12, ADORA2A, AFG2B, AGPAT2, AHNAK, AIFM2, AIM2, ANKRD22, ANO1, ANXA7, AOC3, AOPEP, APOE, AQP1, ASPHD2, ATL1,
ATP8A1, BGN, BIRC3, BMAL2, BOC, BTN3A1, BTN3A3, BUB3, C1orf116, C1orf174, C1RL, C1S, C2CD2, C9orf72, CACHD1, CADM1, CALD1, CALHM6, CAPN2, CARD19, CASP10, CASS4, CAV1, CAVIN1, CBS,
CCDC15, CCDC69, CCDC88C, CD38, CD81, CDCA3, CDCP1, CEBPD, CENPA, CEP41, CEP55, CGAS, CHCHD1, CHMP3, CLEC2D, CLEC7A, CNIH3, CNN2, CNPY4, COPS8, COPZ2, CTNND2, CTSS, CUL2, CX3CR1,
CYBA, DAAM1, DACT3, DAZAP1, DDAH1, DDR2, DDX50, DHX34, DIPK1B, DLC1, DNAAF9, DNAJC9, DRAM1, DRC9, DTX3L, E2F5, ECE2, EDN2, EDNRA, EFNA3, ELAPOR2, ELL, EME2, ENDOD1, ENPP1,
EPB41, EPHA3, ERAP1, ERBB4, ERO1B, ETV6, ETV7, EXTL2, FAM53B, FAP, FBL, FBRSL1, FBXL14, FBXW2, FERMT2, FERRY3, FHL1, FKBP9P1, FLNA, FLNC, FOXJ2, FOXM1, FSTL1, GABBR1, GABPB1,
GALM, GBP4, GBP5, GLRX, GPC1, GRK3, GRWD1, GSTA1, GTF2I, GTSE1, GYG1, GZMA, H19, H2AC6, H2AC8, H4C12, H4C8, HEATR1, HERPUD1, HSH2D, HSPA4, HSPG2, ICAM1, IFI30, IGLC2,
IL12RB1, IL15, IL15RA, IL27RA, IL32, INTS13, IRAG1, IRF1, ISCU, ITGB5, ITGB7, KANK2, KATNAL1, KBTBD8, KCNMB1, KCTD1, KIDINS220, KLHDC10, KLRC1, LAG3, LAMA2, LAP3, LARS1, LGR6, LIMS2,
LIN28A, LINC00312, M6PR, MAGI3, MAGOHB, MAP2K1, MAPK7, MBOAT2, MCM10, MCMBP, MDFI, ME2, MICB, MIMS2, MINPP1, MIR155, MKI67, MMGT1, MPRIP, MRTO4, MSRB3, MTSS1, MXRA7, MXRA8, MYH10,
MYH9, MYL9, MYLK, MYNN, MYO7A, NAV3, NBN, NCF1, NCOA1, NDUFV1, NFE2L3, NFKB2, NFKBIE, NME3, NME7, NOC3L, NOP16, NOP2, NOSTRIN, NPR2, NPR3, NR1H3, NSMCE4A, NUP93, OBSL1,
PALM2AKAP2, PARP8, PARVA, PARVB, PCDH18, PCOLCE2, PCSK6, PDE5A, PDGFD, PERP, PHB2, PHF19, PICALM, PIM2, PLCL2, PLGRKT, PLSCR3, PNKD, POGLUT1, PPA1, PPIF, PPP1R15B, PPP1R1B, PQBP1, PRICKLE1,
PRR13, PSAP, PSMA5, PSMB10, PSMB2, PSMB8, PSMB9, PSMG4, PTPN21, PTPN6, PTPRZ1, PUS1, RABGAP1, RAP2B, RARS1, RASGEF1A, RCAN1, RCL1, RELB, RFLNB, RFX5, RGS1, RGS4, RGS5, RILPL2,
RIMKLB, RIT1, RNF207, RPS21, RTN4, RUNX1, SAV1, SCML1, SEC23IP, SEMA5A, SGPL1, SH3PXD2A, SIAH2, SKAP1, SLC2A6, SLC4A1AP, SLC4A3, SLC7A1, SLIT3, SMIM10L2A, SMTN, SNAI2, SNORA16A, SNURF, SNX21,
SOCS3, SOD2, SORT1, SPEG, SPOCK1, SPRED2, SRGN, SRPX2, STAMBPL1, STARD13, STAT1, STYK1, TAGAP, TAGLN, TAP1, TAPBPL, TCOF1, TEAD4, TGFB1I1, THBS4, TIAL1, TIMP3, TLN2, TLR2, TMEM134,
TMEM192, TMEM61, TNFAIP2, TNFRSF14, TNFRSF1B, TOP6BL, TPM2, TRABD, TRAF3, TRAFD1, TREX1, TTC28, TTC3, TUBG2, TYMP, TYSND1, UACA, VCAM1, VPS37D, VSNL1, WARS1, XPNPEP1, YBX3, ZCCHC24, ZCCHC9,
ZFP42, ZFYVE1, ZMIZ2, ZNF385D, ZNF512B, ZNF625

Gene set: 20490655-ST3
Study: PMID:20490655
Link: http://genesigdb.org/genesigdb/signaturedetail.jsp?signatureId=20490655-ST3
